CD1B (Homo sapiens): relations recorded in curated interaction databases

CD1B interacts with ADAM9 (IntAct/BioGRID) [PMID 26186194, 28514442, 33961781]; ADAMTS2 (IntAct/BioGRID) [PMID 26186194, 28514442, 33961781]; ADGRL1 (BioGRID) [PMID 26186194]; ALG5 (BioGRID) [PMID 26186194]; ALPK1 (BioGRID) [PMID 33961781]; AMIGO1 (IntAct/BioGRID) [PMID 26186194, 28514442]; ASPHD2 (IntAct/BioGRID) [PMID 26186194, 28514442, 33961781]; ATP2B3 (IntAct/BioGRID) [PMID 26186194, 28514442, 33961781]; B2M (BIND/IntAct/BioGRID) [PMID 12118248, 14764708, 26186194, 28514442, 33961781]; BPNT2 (IntAct/BioGRID) [PMID 26186194, 28514442, 33961781]; BTN2A1 (IntAct/BioGRID) [PMID 28514442, 33961781]; BTN2A2 (IntAct/BioGRID) [PMID 26186194, 28514442, 33961781]; CANX (IntAct/BioGRID) [PMID 28514442, 33961781]; CD1A (HPRD) [PMID 2701945]; CD1C (HPRD) [PMID 2701945]; CD8A (HPRD) [PMID 2701945]; CHPT1 (IntAct/BioGRID) [PMID 26186194, 28514442]; CLPTM1L (BioGRID) [PMID 33961781]; CNTNAP3B (IntAct/BioGRID) [PMID 26186194, 28514442, 33961781]; CPD (BioGRID) [PMID 26186194]; DHFR2 (IntAct/BioGRID) [PMID 26186194, 28514442, 33961781]; DIPK1A (IntAct/BioGRID) [PMID 26186194, 28514442, 33961781]; ECE1 (BioGRID) [PMID 33961781]; ECEL1 (IntAct/BioGRID) [PMID 26186194, 28514442, 33961781]; EGFR (BioGRID) [PMID 33961781].
CD1B interacts with EMC7 (BioGRID) [PMID 33961781]; ENTPD2 (BioGRID) [PMID 33961781]; ENTPD6 (BioGRID) [PMID 33961781]; FAM131B (BioGRID) [PMID 26186194]; FCGRT (IntAct/BioGRID) [PMID 26186194, 28514442, 33961781]; FKRP (IntAct/BioGRID) [PMID 26186194, 28514442, 33961781]; GALNT12 (IntAct/BioGRID) [PMID 26186194, 28514442, 33961781]; GAS6 (IntAct/BioGRID) [PMID 26186194, 28514442]; GHITM (BioGRID) [PMID 26186194, 33961781]; HBD (BioGRID) [PMID 26186194]; HLA-A (IntAct/BioGRID) [PMID 26186194, 28514442]; HLA-B (BioGRID) [PMID 33961781]; HLA-C (BioGRID) [PMID 33961781]; HLA-F (BioGRID) [PMID 33961781]; HS6ST2 (BioGRID) [PMID 33961781]; ITFG1 (IntAct/BioGRID) [PMID 26186194, 28514442, 33961781]; ITM2B (BioGRID) [PMID 33961781]; ITPRIP (IntAct/BioGRID) [PMID 26186194, 28514442, 33961781]; KCNJ8 (IntAct/BioGRID) [PMID 26186194, 28514442, 33961781]; LDLR (BioGRID) [PMID 33961781]; LNPK (IntAct/BioGRID) [PMID 26186194, 28514442, 33961781]; LRFN3 (BioGRID) [PMID 26186194]; LRP11 (IntAct/BioGRID) [PMID 26186194, 28514442, 33961781]; LSR (BioGRID) [PMID 26186194]; MAN1A1 (IntAct/BioGRID) [PMID 28514442].
CD1B interacts with MAN1A2 (IntAct/BioGRID) [PMID 26186194, 28514442, 33961781]; MBLAC2 (BioGRID) [PMID 26186194]; MR1 (BioGRID) [PMID 26186194, 33961781]; NETO2 (BioGRID) [PMID 26186194]; NLGN2 (BioGRID) [PMID 33961781]; NOMO1 (BioGRID) [PMID 33961781]; NRSN2 (IntAct/BioGRID) [PMID 26186194, 28514442, 33961781]; OCLN (BioGRID) [PMID 26186194]; PCYOX1L (IntAct/BioGRID) [PMID 26186194, 28514442, 33961781]; PDIA3 (BioGRID) [PMID 33961781]; PODXL2 (IntAct/BioGRID) [PMID 26186194, 28514442, 33961781]; POMGNT2 (BioGRID) [PMID 33961781]; POMT2 (BioGRID) [PMID 26186194]; PSAP (HPRD) [PMID 14716313]; QSOX2 (BioGRID) [PMID 26186194, 33961781]; RNF130 (BioGRID) [PMID 26186194]; ROR2 (BioGRID) [PMID 33961781]; SGCB (BioGRID) [PMID 33961781]; SLC27A6 (BioGRID) [PMID 26186194]; SLC38A10 (BioGRID) [PMID 26186194]; SMPD2 (BioGRID) [PMID 33961781]; TMEM106C (BioGRID) [PMID 33961781]; TMEM205 (BioGRID) [PMID 26186194]; TMEM30A (BioGRID) [PMID 33961781]; TMEM59 (BioGRID) [PMID 33961781].
CD1B interacts with TMEM67 (BioGRID) [PMID 33961781]; TNFSF9 (IntAct/BioGRID) [PMID 26186194, 28514442, 33961781]; TOR1B (IntAct/BioGRID) [PMID 26186194, 28514442, 33961781]; ULBP3 (IntAct/BioGRID) [PMID 26186194, 28514442, 33961781]; USP22 (IntAct/BioGRID) [PMID 26186194, 28514442, 33961781].